Signature: Breast_Kapp06_30genes
Species: Homo sapiens
Database: GeneSigDB
Description: Figure 5. Training dataset samples dendrogram clustered on BCMP11/ABCC11 centroid genes
Tissue: Breast
Study organism: Human
Platform: Custom cDNA Array
Source paper: PMID 16965636, Figure51

Genes (26):
- CA12 (carbonic anhydrase 12)
- SUSD2 (sushi domain containing 2)
- GPR160 (G protein-coupled receptor 160)
- GFRA1 (GDNF family receptor alpha 1)
- NAT1 (N-acetyltransferase 1)
- TRPV6 (transient receptor potential cation channel subfamily V member 6)
- FOXC1 (forkhead box C1)
- ERBB2 (erb-b2 receptor tyrosine kinase 2)
- PRR15 (proline rich 15)
- SCUBE2 (signal peptide, CUB domain and EGF like domain containing 2)
- PKP1 (plakophilin 1)
- THSD4 (thrombospondin type 1 domain containing 4)
- ESR1 (estrogen receptor 1)
- MLPH (melanophilin)
- RP11-551L14.1
- PCSK6 (proprotein convertase subtilisin/kexin type 6)
- GRB7 (growth factor receptor bound protein 7)
- GATA3 (GATA binding protein 3)
- AGR2 (anterior gradient 2, protein disulphide isomerase family member)
- FAM174B (family with sequence similarity 174 member B)
- FOXA1 (forkhead box A1)
- EGLN3 (egl-9 family hypoxia inducible factor 3)
- LBP (lipopolysaccharide binding protein)
- ARSI (arylsulfatase family member I)
- BCL2 (BCL2 apoptosis regulator)
- CLCA2 (chloride channel accessory 2)
